Organism: Rattus norvegicus
Source: Gene Ontology annotations
Aspect: molecular function
Evidence codes: IBA biological aspect of ancestor; IDA direct assay; IEA electronic annotation; ISO sequence orthology; ISS sequence or structural similarity

Genes annotated directly (2):
- Bpnt1: enables, IDA PMID:10347153; IEA; IBA; ISO
- Bpnt2: enables, IEA; ISS; ISO

GO term: 3'(2'),5'-bisphosphate nucleotidase activity
Catalysis of the reaction: adenosine 3',5'-bisphosphate + H2O = adenosine 5'-phosphate + phosphate.
Identifier: GO:0008441
Synonyms: 3'(2'),5' bisphosphate nucleotidase activity
Parent terms: is a nucleotidase activity
